decreased rate of microtubule depolymerization involved in meiotic centromere clustering during meiotic prophase I
Schizosaccharomyces pombe, PomBase single-locus phenotype annotations

A cellular process in which depolymerization (i.e. removal of tubulin dimers) of microtubules occurs at a lower rate, or speed, as part of centromere clustering during meiotic prophase I.

Identifier: FYPO:0007112
Synonyms: decreased microtubule depolymerisation speed involved in meiotic centromere clustering during meiotic prophase I; decreased microtubule depolymerization speed involved in meiotic centromere clustering during meiotic prophase I; decreased microtubule shrinkage shrinkage speed involved in meiotic centromere clustering during meiotic prophase I; decreased microtubule shrinkage speed involved in meiotic centromere clustering during meiotic prophase I; decreased rate of microtubule depolymerisation involved in meiotic centromere clustering during meiotic prophase I; decreased rate of microtubule depolymerization involved in meiotic centromere clustering during prophase I
Parent terms: is a abnormal microtubule depolymerization; is a decreased microtubule depolymerisation involved in meitotic centromere clustering during meiotic prophase I

Genes whose perturbation gives this phenotype (2):
- dis1 (TOG/XMAP215 microtubule plus end tracking polymerase Dis1): dis1delta (deletion, microscopy) PMID:23770679
- dam1 (DASH complex subunit Dam1): dam1delta (deletion, microscopy) PMID:23770679
